Organism: Homo sapiens
Source: Harmonizome dataset GO Biological Process Annotations 2025
Set type: biological process
Association: gene-biological process associations from curated gene annotations
Measurement: association by literature curation

Genes (14):
CHI3L1 CHI3L2 CHIA CHIT1 CTBS GNS GUSB HYAL2 HYAL4 IDS IDUA OVGP1 SGSH SPAM1

Set: aminoglycan catabolic process
The chemical reactions and pathways resulting in the breakdown of aminoglycans, any polymer containing amino groups that consists of more than about 10 monosaccharide residues joined to each other by glycosidic linkages. (Gene Ontology, GO_0006026)
Link: http://amigo.geneontology.org/amigo/term/GO:0006026
